Disease: nevoid basal cell carcinoma syndrome 1
Species: Drosophila melanogaster
Database: Alliance of Genome Resources disease annotations
Description: A nevoid basal cell carcinoma syndrome that has material basis in heterozygous mutation in the PTCH1 gene on chromosome 9q22.
Identifier: DOID:0070365
Synonyms: basal cell nevus syndrome 1; BCNS1
Parent terms: is a autosomal dominant disease; is a nevoid basal cell carcinoma syndrome
Evidence codes: IEA electronic annotation

Associated genes (1):
- ptc (patched): implicated via orthology, IEA based on PTCH1 (Hsa)
